positive regulation of pattern recognition receptor signaling pathway
Danio rerio, Gene Ontology annotations

Any process that decreases the rate, frequency or extent of a pattern recognition receptor signaling pathway.

Identifier: GO:0062208
Parent terms: is a positive regulation of signal transduction; is a positive regulation of innate immune response; is a regulation of pattern recognition receptor signaling pathway
Regulates: positively regulates pattern recognition receptor signaling pathway
Child terms with annotated genes: positive regulation of toll-like receptor 4 signaling pathway (1); positive regulation of inflammasome-mediated signaling pathway (6); positive regulation of RIG-I signaling pathway (1)
Aspect: biological process
Evidence codes: IBA biological aspect of ancestor

Genes annotated directly (2):
- zdhhc5a (zDHHC palmitoyltransferase 5a): involved in, IBA
- zdhhc5b (zDHHC palmitoyltransferase 5b): involved in, IBA

Further genes annotated to more specific terms (8):
- atad5b (ATPase family AAA domain containing 5b)
- lats2 (large tumor suppressor kinase 2)
- mapk8b (mitogen-activated protein kinase 8b)
- mavs (mitochondrial antiviral signaling protein)
- nek7 (NIMA-related kinase 7)
- ninj1 (ninjurin 1)
- stmp1 (short transmembrane mitochondrial protein 1)
- zdhhc1 (zDHHC palmitoyltransferase 1)
